Transcription factor: Zfp422 (zinc finger protein 422)
Species: Mus musculus
Database: DoRothEA, low-confidence levels D and E
Confidence scale: A (highest, curated) to E (lowest, predicted from motifs or co-expression)

Confidence E, positive mode of regulation (436):
1110004F10Rik 9530068E07Rik Aasdhppt Actr6 Adgrl4 Adh5 Ado Agpat5 Aida Aimp1 Airim AK157302 Alg5 Anapc16 Ankrd46 Ankrd49 Anxa5 Ap3s1 Apol10a Apol10b Apol11a Apol11b Apol9a Apol9b Arhgap18
Arhgap31 Arl14ep Arl6ip5 Armc1 Armc10 Asnsd1 Atf1 Atg12 Atg4c Atg5 Atl3 Atp6v1c1 Atp6v1g1 Azi2 B230219D22Rik Bag4 Bbs10 BC005537 Bccip Bcl10 Bcl2 Bfar Bid Birc2 Bmi1
Bmpr2 Borcs7 Brix1 Btbd1 Btf3l4 Caap1 Capza2 Casd1 Cbfb Cbx3 Ccdc71l Ccnb1ip1 Ccng1 Ccpg1 Cct4 Cd302 Cdc37l1 Cenpq Cep20 Cgrrf1 Ciao2a Cibar1 Cisd2 Cmpk1 Cmss1
Cmtm6 Cnbp Cnot8 Cnr1 Cnrip1 Commd2 Cops2 Cops8 Crebl2 Crls1 Ctbp2 Cwc15 Cyyr1 D16Ertd472e Dars1 Dbi Dctd Ddx50 Derl2 Dimt1 Dnaaf2 Dnajc15 Dnajc19 Dpy19l1 Dpysl2
Dram1 Dtwd1 Dusp12 Dym Ebpl Echdc1 Eid1 Eif2a Eif3e Eif3m Eif4b Elmo1 Eps8 Erp44 Ets1 Faim Faiml Fam120a Fam216a Fam241a Fbxl3 Fgf2 Fli1 Fmnl2 Fmo2
Fndc3b Fnta Fut8 Fzd4 Gabpb1 Gdi2 Gemin2 Gimap1 Gimap4 Gimap6 Gimap7 Gimap8 Glo1 Glt8d1 Gmfg Golga7 Golm2 Golph3 Grb10 Grpel2 Gspt2 Gtf3a H3f3a Haus1 Helq
Hexb Hey1 Hmgb1 Hscb Hsd17b11 I830077J02Rik Ice2 Ifnar1 Ifngr1 Ifngr2 Ift57 Ikbip Il15ra Il18r1 Il1r1 Il6st Ipo11 Ipo5 Ipo7 Irak3 Isca1 Kctd12 Klf7 Klhl9 Krcc1
Ldlrad3 Leprot Lin7c Lipt1 Llph Lrr1 Lrrc8c Lsm14a Lsm6 Lysmd2 Magoh Man1a Manea Mdfic Med30 Mettl5 Mettl9 Mff Minpp1 Mis12 Mmd Mmrn2 Mocs2 Morf4l1 Mosmo
Mplkip Mrfap1 Mrpl32 Mrpl50 Msantd4 Mtarc2 Mterf3 Mthfd2 Mthfd2l Myct1 Mynn Mzt1 Naca Nae1 Nap1l1 Ncbp2 Nck1 Ndfip1 Ndufa5 Nfyb Nkapd1 Nlrc4 Nol8 Nsmce2 Nudcd1
Nudcd2 Nudt4 Nudt5 Nus1 Nxt2 Ogdh Ogfrl1 Ola1 Paip1 Paip2 Pcdh18 Pcnp Pdcd2 Pdgfra Pdgfrb Pdp1 Pecam1 Pgrmc2 Pigbos1 Pitpnb Pnrc2 Pofut4 Polr2k Polr2m Ppa1
Pparg Ppp2r3c Ppp3cb Ppp3r1 Prelid3b Prkra Prr16 Prrg1 Prxl2c Psmg2 Pten Ptges3 Ptp4a2 Ptpn12 Pus3 Rab28 Rab29 Rab8b Rack1 Rad21 Rala Ralb Rap1a Rbm22 Rbm7
Rbms3 Rcn1 Rcn2 Rdh14 Reep5 Rida Rlig1 Rmp64 Rnf13 Rnf130 Rnf146 Rnf2 Rpf1 Rpgr Rpl22 Rpl31 Rpl4 Rpl6 Rpl7 Rps13 Rps3a1 Rps6 Rps8 Rsl24d1 Rslcan18
Rtraf Rwdd1 Rxylt1 S1pr1 Sav1 Scarb2 Scoc Sdcbp Sdhd Sec11a Sec22c Sec62 Serbp1 Sfr1 Sft2d1 Sgce She Slc25a30 Slc30a5 Slc35a5 Slc35b3 Slc35g2 Slc39a10 Smarce1 Smim10l1
Smim13 Smim15 Smim20 Snrnp27 Snrpb2 Snx10 Snx18 Soat1 Socs5 Spcs2 Spdl1 Spry2 Sptlc2 Sptssa Sri Srp9 Ss18l2 Ssb Ssr3 St3gal5 St6gal1 St6galnac3 Stard3nl Steap1 Sumo1
Sumo2 Swap70 Syf2 Taf1b Taf7 Tank Tbpl1 Tcea1 Tceal9 Tek Terf2ip Tex30 Tfpi Tgds Tgfbr2 Thap1 Thap12 Thoc7 Thumpd2 Tie1 Timm9 Tm6sf1 Tma16 Tmbim4 Tmed5
Tmem123 Tmem126a Tmem126b Tmem183a Tmem230 Tmem255b Tmem267 Tmem43 Tmem50a Tmem68 Tmpo Tmx1 Tor1aip1 Tpk1 Tprkb Tpt1 Trak2 Tram1 Tram2 Triap1 Trib2 Ttc39c Tvp23b Twf1 Txndc12
Txndc15 Tyw3 Uba2 Uba3 Ube2d1 Ube2e1 Ube2q2 Ube2v2 Ufm1 Uri1 Utp23 Vbp1 Vegfc Vma21 Wdr75 Wdr89 Xpot Yaf2 Zeb1 Zfand1 Zfp146 Zfp217 Zfp280d Zfp286 Zfp322a
Zfp354a Zfp366 Zfp37 Zfp637 Zfp639 Zfp654 Zfp872 Zfp90 Zfp941 Zfy1 Zfy2
